regulation of reciprocal meiotic recombination
Candida albicans SC5314, Gene Ontology annotations

Any process that modulates the frequency, rate or extent of recombination during meiosis. Reciprocal meiotic recombination is the cell cycle process in which double strand breaks are formed and repaired through a double Holliday junction intermediate.

Identifier: GO:0010520
Parent terms: is a regulation of DNA recombination; is a regulation of cell cycle process; is a regulation of reproductive process
Regulates: regulates reciprocal meiotic recombination
Child terms with annotated genes: positive regulation of reciprocal meiotic recombination (1)
Aspect: biological process
Evidence codes: IEA electronic annotation

Genes annotated directly (3):
- ADA2 (chromatin-binding transcription regulator): acts upstream of or within, IEA
- HOG1 (mitogen-activated protein kinase): acts upstream of or within, IEA
- RAD50 (MRX complex DNA-binding subunit): acts upstream of or within, IEA

Further genes annotated to more specific terms (1):
CAALFM_C207530CA
